Organism: Rattus norvegicus
Source: Gene Ontology annotations
Aspect: cellular component
Evidence codes: IBA biological aspect of ancestor; IEA electronic annotation; ISO sequence orthology

Genes annotated directly (7):
- Acd: part of, IEA; IBA; ISO
- Pot1 (protection of telomeres 1): part of, ISO
- Terb1 (telomere repeat binding bouquet formation protein 1): colocalizes with, IEA | part of, ISO
- Terf1 (telomeric repeat binding factor 1): part of, ISO
- Terf2 (telomeric repeat binding factor 2): part of, IBA; IEA; ISO
- Terf2ip (TERF2 interacting protein): part of, IBA
- Tinf2 (TERF1 interacting nuclear factor 2): part of, IEA; ISO

GO term: shelterin complex
A nuclear telomere cap complex that is formed by the association of telomeric ssDNA- and dsDNA-binding proteins with telomeric DNA, and is involved in telomere protection and recruitment of telomerase. The complex is known to contain TERF1, TERF2, POT1, RAP1, TINF2 and ACD in mammalian cells, and Pot1, Tpz1, Rap1, Rif1, Rif2 and Taz1 in Saccharomyces. Taz1 and Rap1 (or their mammalian equivalents) form a dsDNA-binding subcomplex, Pot1 and Tpz1 form an ssDNA-binding subcomplex, and the two subcomplexes are bridged by Poz1, which acts as an effector molecule along with Ccq1.
Identifier: GO:0070187
Synonyms: Pot1 complex; Pot1-Tpz1 complex; telosome
Parent terms: is a nuclear telomere cap complex
